Gene list: PMC7709131 F1
Species: Homo sapiens
Database: Enrichr library PFOCR Pathways 2023
Study: PMC7709131
Set type: genes read from a pathway figure of a published paper
Resource: https://pfocr.wikipathways.org/

Genes (17):
C2, C3, C4A, C4B, C5, CD46, CD55, CD55B, CD59, CD59B, CP, FH, FLNB, MASP1, MASP2, TCN1, VTN
